# decreased protein phosphorylation during cellular response to hydrogen peroxide

Organism: Schizosaccharomyces pombe
Source: PomBase single-locus phenotype annotations

A cellular process phenotype observed in the vegetative growth phase of the life cycle in which the phosphorylation of one or more specific proteins, or of specific protein sites, occurs to a lower extent than normal during a cellular response to hydrogen peroxide.

Genes whose perturbation gives this phenotype (15):
- atf1 (Atf-CREB family transcription factor Atf1): atf1delta (deletion, Western blot assay) PMID:16278445
- epe1 (Jmjc domain-containing protein Epe1): epe1delta (deletion, Western blot assay) PMID:28600551
- gcn2 (eIF2 alpha kinase Gcn2): gcn2delta (deletion, Western blot assay) PMID:19033384
- lkh1 (dual-specificity): lkh1delta (deletion, Western blot assay) PMID:17612531
- mak2 (phosphorelay sensor kinase Mak2): mak2delta (deletion, Western blot assay) PMID:20919928; mak2-deltagafpas (partial_amino_acid_deletion, Not assayed or wild type, Western blot assay) PMID:20919928; mak2-deltagaf (partial_amino_acid_deletion, Not assayed or wild type, Western blot assay) PMID:20919928; 2 more
- mak3 (phosphorelay sensor kinase Mak3): mak3::kanR (disruption, Null, Western blot assay) PMID:11179424
- mcs4 (response regulator Mcs4): mcs4delta (deletion, Western blot assay) PMID:10749922; mcs4-D412N (amino_acid_mutation, Not assayed or wild type, Western blot assay) PMID:18406331; mcs4-D412N (amino_acid_mutation, Not assayed or wild type, cell growth assay) PMID:16087744
- moe1 (translation initiation factor eIF3d): moe1delta (deletion, Western blot assay) PMID:19672306
- mpr1 (histidine-containing response regulator phosphotransferase Mpr1): mpr1delta (deletion, Western blot assay) PMID:18406331; mpr1delta (deletion, Western blot assay) PMID:10749922; mpr1-H221Q (amino_acid_mutation, Not assayed or wild type, Western blot assay) PMID:18406331; 1 more
- myh1 (DNA adenine glycosylase Myh1): myh1delta (deletion, Western blot assay) PMID:15533944
- pap1 (DNA-binding transcription factor, oxidative stress-responsive Pap1/Caf3): pap1delta (deletion, Western blot assay) PMID:16278445
- sty1 (mitogen-activated protein kinase Sty1): sty1delta (deletion, Western blot assay) PMID:14633985; sty1delta (deletion, Western blot assay) PMID:17612531; sty1delta (deletion, Enzyme assay data) PMID:11886858; 1 more
- tdh1 (glyceraldehyde-3-phosphate dehydrogenase Tdh1): tdh1delta (deletion, Western blot assay) PMID:18406331; tdh1-C152S (amino_acid_mutation, Not assayed or wild type, Western blot assay) PMID:18406331
- win1 (MAP kinase kinase kinase Win1): win1delta (deletion, Western blot assay) PMID:23389634
- wis1 (mitogen-activated protein kinase kinase Wis1): wis1-DD (amino_acid_mutation, Not assayed or wild type, Western blot assay) PMID:10749922; wis1-AAA (amino_acid_mutation, Overexpression, Western blot assay) PMID:9718372

Identifier: FYPO:0002446
Synonyms: decreased protein phosphorylation during cellular response to H2O2; decreased protein phosphorylation during cellular response to hydrogen peroxide during vegetative growth; reduced protein phosphorylation during cellular response to H2O2; reduced protein phosphorylation during cellular response to hydrogen peroxide
Parent terms: is a decreased protein phosphorylation during vegetative growth
